Organism: Homo sapiens
Source: Probes & Drugs

Targets (12):
- MAPK1 (mitogen-activated protein kinase 1): cellular pActivity 7.1
- LYN (LYN proto-oncogene, Src family tyrosine kinase): biochemical pActivity 5.4
- JAK3 (Janus kinase 3): biochemical pActivity 5.7
- JAK1 (Janus kinase 1): biochemical pActivity 5.8
- LCK (LCK proto-oncogene, Src family tyrosine kinase): biochemical pActivity 5.3
- MAPK3 (mitogen-activated protein kinase 3): cellular pActivity 7.1
- AURKB (aurora kinase B): biochemical pActivity 4.75
- SYK (spleen associated tyrosine kinase): biochemical pActivity 7.45
- TYRO3 (TYRO3 protein tyrosine kinase): biochemical pActivity 7.4
- JAK2 (Janus kinase 2): biochemical pActivity 5.8
- ZAP70 (zeta chain of T cell receptor associated protein kinase 70): biochemical pActivity 4.7
- KCNH2 (potassium voltage-gated channel subfamily H member 2): cellular pActivity 4.7

Compound: GSK143
